# BRF2 (BRF2 general transcription factor IIIB subunit)

Organism: Homo sapiens
Source: ChEA3 tissue library, pancreas
Content: genes co-expressed with the factor in samples of this tissue

Co-expressed genes (300):
PELO, SLC35B1, VMA12, RTF2, POLR2C, TYW2, NKIRAS1, RTCB, STK16, COQ10B, BNIP1, MED8, ASNSD1, DTD1, ADCK2, MED27, PSMD7, PRPSAP2, PRMT9, RWDD2A, MTCH1, SEC22C, TMEM128, ATP6V1H, DRG1,
OSCP1, CREB3, UNC50, GHITM, TMEM101, ZNF622, OXSM, TVP23B, R3HCC1, IFT57, MAGEH1, SLC25A26, CLP1, ARFIP2, SDF2, RBM4, RNF114, PSMC3, SLC71A1, IER3IP1, ABT1, SLC25A38, SAYSD1, COX7A2L, ARMCX1,
WWOX, TIMM22, PDCL, DERL2, PEX2, TACO1, NEIL2, CIBAR1, RP11-342F17.1, PET117, RPL15, SNU13, BEX5, PRADC1, UPRT, RPL37A, PSMD8, JAGN1, MUL1, CIAPIN1, KHK, SNX17, TM2D2, ETNK2, XRCC6,
IFT52, TSNAX, MCAT, SNX11, CCDC126, GPRASP2, MRPS18B, ELP3, AGA, NGDN, VPS33A, MOAP1, ZNF410, RIOK2, ZDHHC4, SYS1, MLH1, DIABLO, RP11-80H18.3, MORN2, PPP1R8, COMMD8, ISCA1, APBB1, RPL32,
SEC13, MPC1, ZNF627, COMMD5, RP11-408P14.1, SMIM7, VPS25, TIGD6, PDHB, TMEM38B, RPS9, E2F6, APTX, SELENOT, CHMP2B, PITHD1, TMEM187, C8orf76, TTC5, TEN1, ABHD13, TBCC, ELP6, TSN, MPV17L2,
JSRP1, DCTD, TMEM9, FBXO21, AAR2, TMEM183A, NFU1, UCK1, TIMM29, EAF1, NSMCE2, PARL, AMFR, TAF7, TMEM242, SLC25A3, C8orf33, RPP25L, LSM1, KBTBD4, PHF5A, POLR1H, MAD2L1BP, RAB2A, HACL1,
ATP5F1A, ZNG1A, FBXL5, KTI12, EIPR1, CLGN, CAMLG, KIF9, TOMM22, DCTN2, TMEM39A, CNOT7, HSPA13, FIBP, SMU1, NR2C2AP, COPRS, RPS10, HSF2, ATP6V1G1, EID1, PPIB, TMCO1, TMED2, RSPH9,
FH, ACP1, TMEM70, ALKBH4, RPL7A, BRD3OS, YIPF5, GNPDA2, PSMG2, TAF11, SARS1, HDAC3, LAMTOR3, DNAJA2, ENOPH1, ZNF304, CDK5, RPUSD2, RFK, POLR3F, RPSA, MOB4, ARIH2OS, RPSAP75, MED30,
GOLGA7, MKRN2, DCTN3, TMEM167B, KLHL11, FRG1, SCG5, CHCHD7, PSMB5, STAG3L4, PSMC1, SLC3A2, CETN2, ACTR8, CHIC2, ZCCHC3, ATRAID, UFSP2, PSMD14, CTD-2666L21.1, FAM174A, TTC32, OSTC, SBDS, LSM2,
MRM3, MSANTD4, ING3, UBE2W, UFD1, SDC2, MTFP1, C8orf58, STX12, MIEF2, TCEAL8, AMZ2P1, FARS2, MRPL49, PRKRA, PSMB1, TCEAL1, SERGEF, GET3, TSR2, MRPL54, TRAPPC3, SLC35G2, RPL30, SLC25A46,
TOMM34, PCMT1, BEX1, SUPT4H1, TMEM203, FAM229B, YRDC, FBXO33, PEBP1, B9D1, CGRRF1, NUDT2, COX11, GTPBP8, ARL1, TUBA1A, PYURF, ZNF576, FKBPL, NECAP1, AARSD1, RCHY1, SAR1A, SLC25A4, NSFL1C,
CFAP20, SRP19, NOAZFP, ZNF263, SRPRB, RNF113A, PIGC, SLC25A32, CNEP1R1, RPL18AP16, ARL14EP, CSTF1, RPS14, CCNQ, TRMO, FAXC, NELFE, NSL1, UBE2V2, NFKBIL1, POP7, RAB33A, CREM, ARMCX5, IL6R
